# DIABLO

Organism: Homo sapiens
Source: Enrichr library BioPlex 2017
Set type: proteins that physically interact with the named protein or belong to its complex
Resource: http://bioplex.hms.harvard.edu/

Genes (11):
BIRC6 DUSP22 BIRC8 TRAF2 TRAF1 XIAP BIRC2 MTFR1 KLHL2 GFER BIRC7
